Pathway: trichlormethiazide pharmacodynamics pathway
Species: Rattus norvegicus
Database: Rat Genome Database Pathway Ontology annotations
Description: The pathway of trichlormethiazide-target interaction and of the biochemical or physiological responses to drug. The drug is thought to block reabsorption of chloride and possibly sodium in the ascending loop of Henle. Genetic variations can cause differences in the response of the organism to the drug.
Identifier: PW:0002322
Parent terms: is a trichlormethiazide drug pathway
Evidence codes: ISO sequence orthology

Genes annotated directly: ISO from SMPDB (33):
- Aqp1 (aquaporin 1)
- Aqp2 (aquaporin 2)
- Aqp3 (aquaporin 3 (Gill blood group))
- Atp1a1 (ATPase Na+/K+ transporting subunit alpha 1)
- Atp1a2 (ATPase Na+/K+ transporting subunit alpha 2)
- Atp1a3 (ATPase Na+/K+ transporting subunit alpha 3)
- Atp1a4 (ATPase Na+/K+ transporting subunit alpha 4)
- Atp1b1 (ATPase Na+/K+ transporting subunit beta 1)
- Atp1b2 (ATPase Na+/K+ transporting subunit beta 2)
- Atp1b3 (ATPase Na+/K+ transporting subunit beta 3)
- Atp1b4 (ATPase Na+/K+ transporting family member beta 4)
- Clcnka (chloride voltage-gated channel Ka)
- Fxyd2 (FXYD domain-containing ion transport regulator 2)
- Nr3c2 (nuclear receptor subfamily 3, group C, member 2)
- Scnn1a (sodium channel epithelial 1 subunit alpha)
- Scnn1b (sodium channel epithelial 1 subunit beta)
- Scnn1g (sodium channel epithelial 1 subunit gamma)
- Slc12a1 (solute carrier family 12 member 1)
- Slc12a3 (solute carrier family 12 member 3)
- Slc12a6 (solute carrier family 12, member 6)
- Slc14a2 (solute carrier family 14 member 2)
- Slc1a1 (solute carrier family 1 member 1)
- Slc22a2 (solute carrier family 22 member 2)
- Slc22a6 (solute carrier family 22 member 6)
- Slc38a4 (solute carrier family 38, member 4)
- Slc3a1 (solute carrier family 3 member 1)
- Slc3a2 (solute carrier family 3 member 2)
- Slc6a20a (solute carrier family 6 member 20a)
- Slc7a5 (solute carrier family 7 member 5)
- Slc7a6 (solute carrier family 7 member 6)
- Slc7a7 (solute carrier family 7 member 7)
- Slc7a8 (solute carrier family 7 member 8)
- Slc7a9 (solute carrier family 7 member 9)
